positive regulation of interferon-beta production
Xenopus laevis, Gene Ontology annotations

Any process that activates or increases the frequency, rate, or extent of interferon-beta production.

Identifier: GO:0032728
Synonyms: positive regulation of IFN-beta production; up regulation of interferon-beta production; up-regulation of interferon-beta production; upregulation of interferon-beta production
Parent terms: is a positive regulation of type I interferon production; is a regulation of interferon-beta production
Regulates: positively regulates interferon-beta production
Aspect: biological process
Evidence codes: IEA electronic annotation

Genes annotated directly (3):
- ikbke.L (inhibitor of nuclear factor kappa B kinase subunit epsilon L homeolog): acts upstream of or within, IEA
- tbk1.L (TANK binding kinase 1 L homeolog): acts upstream of or within, IEA
- tlr3.L (toll like receptor 3 L homeolog): acts upstream of or within, IEA
